SR-5037
Homo sapiens, Probes & Drugs

Targets (4):
- CDK12 (cyclin dependent kinase 12): biochemical pActivity 6.51
- CDK13 (cyclin dependent kinase 13): biochemical pActivity 8.05
- CSNK1D (casein kinase 1 delta): biochemical pActivity 5.9
- CSNK1E (casein kinase 1 epsilon): biochemical pActivity 6.15
